# KLF3

Organism: Homo sapiens
Source: Harmonizome dataset JASPAR Predicted Human Transcription Factor Targets 2025
Set type: transcription factor
Association: target gene-transcription factor associations predicted using known transcription factor binding site motifs
Measurement: association by computational motif search

Kruppel-like factor 3 (basic).  (NCBI Entrez Gene Database, 51274)

Genes (2500):
ASMTL, FARP2, TMEM87B, PCBP3, PANX2, KLHL26, TCFL5, CHD6, CFAP410, GTPBP6, IQANK1, KMT5B, SLC39A13-AS1, H4C15, ZNF200, LRIG1, PXDN, MAP1LC3B, UBL4A, CERS1, KLHL21, RORA, RAD21L1, TCF3, CAMSAP1,
OTUD7A, BRD4, CMIP, MIA3, PPP2R3B, RAPGEF1, DPEP2, LARP4B, TUBGCP2, NOTCH2NLB, CACNA1H, SLC25A6, BRD3, DIRAS1, RAB40B, POFUT2, RBFA, GRID1, BRD1, INSR, NFYB, TMEM271, COG1, SH3BP4, NMT2,
CTXN1, INPP5A, FBXL16, IFT25, CYTH1, SHANK1, PITPNM3, PRKCA, TSTD1, OLFM2, MED16, TMEM18, PARD6G, DOP1B, KCNH2, RPUSD1, CSNK2A2, KLF16, SHROOM2, TOR1A, CCDC40, NOL4L, CDYL2, H3C7, RPH3AL,
ARHGAP39, CASKIN1, CORIN, DCHS1, ZNF787, FMNL3, AGPAT3, ZNF367, KLK6, FAM171A1, KIAA0930, PDZD4, PGBD5, PAXIP1, WIZ, GPR143, MYO1E, MAPK3, PPP3CA, TXNDC5, KCNJ11, ZNF480, ELFN1, USP12, PTPN3,
PALM2AKAP2, PUSL1, JAZF1, PTPRN2, TDRP, LRRC3, BARX1, COX6B2, EMD, AXIN2, CDT1, TBCD, SLC7A5, LNX1, PRICKLE1, USP48, ICOSLG, RGS12, WNT9A, RASGEF1A, LRRC42, NCAPH2, PIP4K2B, RET, NRAS,
BEGAIN, UNC13D, LAMA1, WIPI1, GOLGA8A, B4GALNT4, CHSY1, CBX2, ADAMTS7, WDR1, ANKMY1, LPCAT4, ZFPM1, KCNJ4, TEAD4, FAM110C, JAG2, RRBP1, USF2, KIF13A, SYCP2, IQSEC1, CADM4, RAI2, ASPG,
CPNE7, INSM1, GNG4, SHANK3, SCO2, PCGF3, YWHAG, NUP210, UNKL, MAOA, ARL4C, HSPG2, NOTCH1, FAM171A2, PKD1, GPC1, MFSD12, TMEM59L, PNCK, ASPNAT, SPATA2L, ADCY9, SHC2, DIP2C, LONP1,
ABCD1, REPS1, RNF216, PPP1R13B, SYT7, NBPF10, CORO1C, KCNQ2, MTCL2, ZNF784, PDGFA, KDELR2, POU3F1, SLC66A2, SLC38A2, CYRIA, CDH15, DOK7, NCAPG2, VPS9D1, GPRIN1, KLF3, AK7, MYZAP, PRKCZ,
ABCA2, RCOR1, CRLF1, CSTB, JUND, MAP3K9, BATF3, EPB41L4B, PITPNA, TEAD1, DTNB, TCF7L2, RASGRP2, LOC102724560, TTLL12, ANKRD13B, ANKRD44, ADCY6, ALYREF, POLGARF, ST20-MTHFS, STK39, DRC4, NR3C2, DAPK3,
GSAP, NXN, ABCB10, MRPL41, GPR161, LGI2, CDON, ISYNA1, KLF13, SULT4A1, NSMF, GAB2, BAIAP3, TNFSF4, SLC22A23, FAM89A, POTEB3, BAG1, TMEM187, FBXL3, DCUN1D2, SMIM10L2B, SHB, SMKR1, SLC9D1,
LTBP3, AUTS2, FBXL14, LIMD2, MEX3D, FBN3, STK24, GPRIN2, TBC1D16, LRFN1, CDKN1C, PLD6, TSNARE1, NKX6-2, ELOVL2, ADRA2C, SLC75A1, PEMT, COLEC12, KRABD3, IGDCC4, SP4, FGFR2, SLC25A1, INHBB,
CDC25B, CENPB, PXDC1, ETF1, LOC102724428, CHCT1, RAB11FIP1, TMEM141, FYTTD1, FNBP1, RPS6KA3, PCSK1N, TSPY10, KATNAL2, STAU1, SEC16A, CLPTM1L, C3, JAK1, SPDYE10, PCDHA4, SUMO2, PACSIN2, PRR20E, SMIM1,
NCOA3, GRIN2C, LMNB2, LYNX1, STX2, RAPH1, PHKA2, GLB1L2, TMEM52, TPPP, CLTCL1, SLIT3, CYB561, AHNAK2, POGZ, IGSF3, SLC15A4, SCYL1, PANK4, GGN, TXN2, SURF4, STKLD1, ITIH5, COL18A1,
MAP3K2, AIFM3, SH2D3A, ANKRD33B, REV1, TSSK3, TRMT61A, ADD2, GALE, B4GALT6, NANOS1, IFFO2, RNF208, EGLN3, TLCD3A, SLC6A20, HRH3, CYBA, KCTD11, C1QL1, PER3, SS18L1, SCAF4, TIGD5, PIEZO1,
AK8, ZNF746, STAU2, FADS6, MYO5B, AQP5, RBM24, DIPK1C, NTAQ1, PTBP3, CLSTN1, DPEP3, PLEC, SH3PXD2B, TXNDC11, NUDT3, KDM5B, ARPIN-AP3S2, CIAO3, PROC, GGACT, HACL2, NUCKS1, STK10, CTNND2,
PPY, RALGDS, ZFR2, SPPL3, MEMO1, CSNK1D, RELN, MCRIP1, FEM1C, CHTF8, DERPC, STX1A, PAOX, CCNQ, ELL, NRXN2, ELMO1, MADCAM1, MBOAT2, ADGRL1, CHRNE, H2AB2, ZBTB22, SLC4A11, SLC6A3,
DNLZ, DHRSX, ZSWIM9, FSTL3, TBXT, FAM47E-STBD1, MTRR, KLF15, MXRA7, ADRA1D, RNASET2, ZDHHC11B, ELFN2, UBE3C, SAP130, GPR157, BRCC3, SLC17A7, PHIP, CREB3L4, ENO3, HCN2, LONRF1, SRSF2, CELSR1,
CATSPERQ, ABHD11, MICALL2, RCAN1, MAPK11, ADA, VEGFB, SDC3, DVL1, ATG4B, THAP4, PSMA7, SLC4A7, CREBBP, COA8, ATL2, CREG1, FAM53A, CDC42BPB, RASA3, ANKRD50, PLXND1, ALKAL2, RIPK4, CCNE2,
EPB41L3, CCDC85C, ADAMTSL5, EPPK1, VIPR2, ADCY8, SUN1, RAP1GAP, NRG3, NKAIN1, COMTD1, BCL11B, NKX2-4, KPNA4, LAMA5, RBFOX2, TLCD2, DGKE, MAPK12, ACVR2B, B3GAT1, MYO10, RAB3B, ACE, PALM,
TEX2, SLC7A1, GET4, RNASEH1, RCAN2, ZBTB18, PHF21B, PSMD13, SIRT3, RGS19, OPRL1, CYP27C1, LMBR1, GDNF, FAM193A, HMGA1, HAGH, TUBB2A, CTDSPL, FOXO6, RNF157, USP32, MAD1L1, NDUFAB1, LSM14B,
LRRC23, CHD1, BTBD1, CLIP1, PIP4P1, VSTM4, COL8A2, NPPC, ZNF236, EPHB2, NCKAP1, PPP1R9B, CRTC2, BAIAP2, CDC42BPA, TRAM1, EZH2, FAM53B, SALL3, CDKN2A, UBIAD1, ASAP3, MYO9A, FIGNL2, QSOX2,
MEGF6, RNPC3, FGF22, LRRC45, LZTS3, ZNF846, TCERG1L, GPR68, UBE2N, TNIP2, CBLN1, SHANK2, KCNK13, COL4A3, MTNR1A, GALNT9, CTNNAL1, SOCS1, ABL2, RAB20, SCUBE1, INSYN1, PLIN3, TOLLIP, IGF1R,
FKBP8, COL5A3, KCNK17, SPRED3, JAKMIP1, TNS3, MMP15, NUMBL, SLBP, HACD1, MAFA, GOLGA3, H6PD, NME3, SMIM29, CACNA2D3, AGRN, DKK3, SCAMP5, HNRNPU, RAP1GDS1, METRN, PSMG2, SPIRE1, PURB,
LRRC27, BID, SEMA7A, SQLE, SIX2, FAM131B, SVIL, RHPN2, OSBPL1A, BRF1, LRRC75A, TSPAN14, GXYLT1, TCF7, SDK1, DDX6, HYOU1, SERINC5, SCT, PDXK, STRBP, POTEF, LRRC4B, FASN, TMED1,
PEAK1, DACT3, ATP6V1E2, ASAP1, CEBPA, FLNA, NPTX1, LMF2, KNDC1, GSG1L, HNRNPC, HCFC1, GSPT1, FBXO36, FGF3, ARHGAP35, SLC12A7, LCORL, ZCCHC14, LRRN2, ZFTRAF1, PHLDA2, RNF126, POLR3H, ZC3H7A,
ANKRD60, TMEM200B, DESI2, RBBP7, SCX, TAF5L, URB2, DPCD, NUBP2, WNT3A, CCDC57, TMSB15C, FAM120A, SLC26A1, CHKB, AEBP1, JPH1, PAWR, FOXP1, MNT, ENTPD2, CABLES2, ANKS6, SEL1L3, SIN3A,
PDZD8, STRN4, REEP5, GRB10, SCAI, MYCL, MCUR1, TP73, CCNI, LIN9, ELAVL3, EML2, WNT7A, PDF, ETNK2, GOLT1A, CBX4, UNC5A, PRXL2B, H3C13, MAFG, AFF4, CASKIN2, GNA11, ANKRD36B,
TBC1D28, APOLD1, MAP3K5, PDLIM7, IRX4, LYNX1-SLURP2, INSYN2A, RGS9BP, SDK2, DBNDD1, SMAGP, TONSL, BCLAF3, DGKD, ZBED1, KCNH6, GSC2, PPP6R2, MYO1D, ABHD17A, NRBP2, MYDGF, ARHGDIA, SLC44A2, ADM2,
ECHS1, SELENON, CHAMP1, KCNA7, ARFGAP3, PYCR3, NXPH4, TJP1, RGS17, MCF2L, ANKRD40, RAP2B, MTMR12, GFOD1, LPAR2, HELZ2, PRKAA2, PLPP3, ULK1, NOXO1, GATD1, BOLA3, TELO2, PMEPA1, WNT6,
SLC17A5, GNA13, AFAP1L2, TLE5, TRIM7, FLII, ADAM11, PROCA1, TCF15, SGPP1, GJA3, EBF4, SMCO4, TMCC1, PPP4R1, MAP3K6, FDXR, EFNA2, TP53INP1, MAP3K1, EVL, ATP5PD, NUDT1, MRM2, ARVCF,
LEMD2, STK32C, SLC26A5, YBX2, MSL3, SAMD10, UTF1, RASGEF1C, PPHLN1, YAF2, HP1BP3, RNF24, BICD2, MZT2A, PITPNM2, LRP11, ZFYVE21, SAMD4A, ERO1A, VASN, DENND1B, NEMP1, DSC3, ANKRD13D, NHSL3,
XPO6, PRDM4, HNRNPA0, ATP2B1, UBQLN4, RUVBL1, CIB1, KCNG3, MPP3, NONO, DOC2B, SH3D19, CDKN2D, NPTXR, TPTE, MYBPC2, LLGL1, ZNF768, ELOVL7, KIF21B, KANK2, REEP6, HS6ST1, KANSL1, LMX1B,
RNPS1, LPAR1, GAK, ILRUN, COL1A1, KMT2C, HES6, EMILIN3, CLCF1, KPNA1, TMED7-TICAM2, MARCHF9, PDIA4, ACTRT3, NAP1L4, DUSP2, POLR1A, AKT2, USP35, NINL, CARD10, AKT3, UBE2Q1, BEX2, TTC28,
LRRC26, SSX2IP, GIT1, DENND1A, CRMP1, FLT4, LRRC14, TEX38, PRDM10, SRMS, SKP1, SLC2A13, RNF212, ELOVL1, DNMT3A, POC1B-GALNT4, SLC25A23, FAM168B, CDK4, DNMT3B, NETO2, ANKRD11, TSEN34, CLASP1, GAL3ST3,
SLC9A3, TCEA3, PRKAA1, HSF4, AGO2, LHX1, TAL1, SHISA9, PHF2, TSEN54, CERS6, PHYKPL, CT45A8, ZNF703, TMUB1, MED22, SMIM44, PHC2, DALRD3, DFFB, CEP104, ZNF395, LY75-CD302, OGFOD3, BCL7C,
ZSWIM6, SOX8, LMF1, HBA2, PRKAR1B, PRKX, ANAPC4, STN1, TLN1, CFAP90, COL4A4, AMFR, RFFL, GPR153, RAB35, GNAQ, DENND6B, TXNL4A, ITGB1BP1, ASL, FBXO3, DDTL, AFAP1, PPM1J, E2F8,
ASPH, PHPT1, HID1, QDPR, P4HA3, SERPINE2, SEMA5A, OTUD1, LENG9, XYLT2, RGS11, MEF2A, USP28, BCL6B, MAGEA1, SUSD3, STMN1, SNX4, SLC41A2, KCTD9, BBS9, FOSL1, MNX1, PCBP1, B3GNT9,
HECTD4, KLF2, HSF1, BOP1, CKAP5, ARRB1, NATD1, TREX2, SIVA1, UXS1, TEX22, BLACAT1, AJAP1, SLC2A4RG, COX19, SEPTIN1, GBX1, VCP, NAB2, MAP3K10, NELFCD, CYP51A1, ATXN1, TEX10, TACC3,
KMT2B, HMGN1, SGO2, PKN2, HTR1D, USP36, MCFD2, ATOSB, HNRNPL, SFMBT1, ULK2, PSCA, PCYT2, NOTCH3, CHST1, GMPPA, NPTX2, METRNL, CACNG6, HDAC4, KPTN, USP22, SMAD2, AGMAT, NCAPD3,
UBQLN1, DHRS12, MAP6D1, MYL9, TARBP1, IGDCC3, KANK3, LYSMD4, SDC4, LAGE3, TNNI3, TMEM253, ENTPD8, DHX15, FAHD1, RICTOR, ERO1B, NBPF14, CFAP20, YEATS2, NMUR1, PRR36, WNT7B, IRX1, TMEM175,
POLR2J3, S1PR2, FOXD2, MAZ, SEMA4G, ENAH, GALK1, CHST14, TTC9C, HNRNPUL2, ANKRD28, NLRP3, AHDC1, MPC1, SNAP91, SLC25A29, TENT5A, PHF10, MAP7D2, NRCAM, RNF166, CTU2, HTR7, FOXK2, AXIN1,
LRRK1, SHISA6, TMEM160, TMPRSS9, MTA1, BRAT1, DLGAP3, CPNE2, CTAG2, ZNF385B, NHS, NIPSNAP1, KCNC4, MMP23B, HDAC3, RPS6KA5, IQSEC2, CISD3, MXD3, PYGO1, BEND7, KHSRP, IRS1, CTDSP2, RRM2B,
PRR18, FAM78A, CDC42EP4, FLOT1, ERRFI1, WRAP73, BRME1, TMEM250, KEAP1, RCC1L, SYT5, CHCHD7, LGALS12, GABRD, MTUS1, HNRNPDL, DNMBP, MACROD1, ERFE, STAC2, SLC35B2, SUSD1, TTC39B, SHISA8, FNIP2,
KCNQ3, TNFRSF25, GTF2IRD2B, RECQL4, UBTD2, PATZ1, PURG, CKB, DYNLT3, USF3, PARP1, LY6H, GNG7, PIEZO2, EBF3, POLR1D, ENOPH1, SDC1, HPS1, RBPMS2, RBM14-RBM4, RPL15, RHBDF1, EEA1, SHD,
HBEGF, TAGLN2, CIPC, SYT13, UCK1, SLC7A10, CTAG1B, ABLIM2, PRELID3A, ACSL1, COPZ2, RPL7A, ZMIZ2, CNKSR3, GRPEL1, IRF2BP2, C2CD4C, HBA1, CHTF18, COBL, FOSL2, GPR155, L1CAM, FN3KRP, SLAIN2,
PHF13, NRARP, CEP72, HSD17B14, IRS2, TMEM120A, WDSUB1, EEPD1, PLPPR2, ZBTB45, CMTM7, VAV2, CPSF3, TAOK3, ACER3, CCDC88C, UGDH, MSRB1, GFER, RHEB, SLC25A39, SHISA7, CNOT12, GFPT1, CCNK,
MAP3K14, ZSCAN18, FANCA, WDR81, PRR5-ARHGAP8, PGRMC2, SETD3, SETX, NIN, ZHX1, ZNF525, NTF4, SLC25A25, DUSP3, MAP3K15, VAMP3, XKR4, CHST9, DLEU7, CAMK2G, KYAT1, BAG5, ANKLE2, ZDHHC20, FAM81A,
LRPAP1, FAM169A, EIF4E3, SCGB3A1, TMEM11, TKT, AGPAT2, ERN2, FGD5, LINGO1, CHRNB4, YDJC, TP53BP2, ENO1, DUSP7, RHBDL3, H2AC11, IRX2, ENTREP2, LPCAT1, COMMD7, CASTOR1, ROGDI, CACNB1, GABBR2,
MYH9, ANKRD9, PLCD1, CARS1, ZNF438, RPRML, BICDL2, UBE2G1, TRAM2, NECAB2, RP9, GALNTL6, RNGTT, ZFAND2A, QRICH1, TTC7A, FNDC10, LKAAEAR1, TOX3, SALL1, CSNK1G2, FAM135B, AKAP8, URGCP-MRPS24, CHN1,
NTN3, CHST8, KIAA0040, PACS1, SYNCRIP, COASY, CYTH3, DIDO1, PRICKLE4, DCTD, CDH2, RUFY2, NCS1, DICER1, TRIM3, CHML, STX16, PLK3, C2CD2, SLC25A33, ING3, FRYL, SOX21, TANGO2, BTBD2,
BLTP2, CDC42EP5, ASB6, TEC, C8G, FBXW5, PARD3, PPIL6, NCOR2, FBXW4, SKIDA1, BMP8B, SPTSSA, PNPLA3, SEPHS1, PIP5K1C, ARHGAP32, CHRM4, PPP1R35, GLDC, CTSZ, SHISA2, FHIP1A, JMJD8, ECI1,
RAPGEF5, DNMT1, PLEK2, ABCC5, GDPD5, TMEM200C, OXSR1, AGTPBP1, MMP17, ID4, CENPV, PWWP2B, SOX1, NEK4, BMP2, FBXO30, FECH, KLF12, POMGNT2, PROB1, VPS26B, DHRS13, MTA3, ELF2, BMP7,
SLC9A7, SOX7, DLK2, DENND2C, MEAF6, KHK, FGF8, LRRC37B, CLCN7, HDGFL3, CREG2, TOP2B, TMC4, NAT9, SLC38A12, KLF6, SAPCD2, PACS2, NCOA2, PCLO, TBC1D9B, RNF130, MAOB, CLUL1, GGNBP2,
APCDD1, BRD7, IKBKB, DHX35, BNC2, BPTF, SLC12A2, TUBGCP5, USP24, SETD5, AP3D1, SH3RF1, STX5, UNC13A, ZMYND19, CXCL16, CDK13, PIP4K2A, WNT4, ANKRD34B, PKP3, PTCHD1, KMT2D, PPP2R2A, ZNF792,
ANXA5, FKBP10, P3H4, MKNK1, MOB3C, SRPK1, FAM168A, RELL2, FASTK, UBALD1, ABHD12, CNNM3, ATP2A3, VAMP2, RASA4, RASA4B, TAMALIN, PCSK7, ZBTB12, IARS2, TRPV4, GRIK4, HAND2, C1QL4, CASP3,
SCARF2, AFF2, PRICKLE2, NPDC1, RNASE3, MAN1A1, SNAI1, PUS1, ABHD15, GIPC1, SLC25A22, FXYD3, SOX11, USP13, FAM174C, OCA2, ZBTB46, CCDC102A, DRC3, PLAG1, SPTBN1, ALPP, EHMT1, ELOB, TMEM237,
TMEM132B, COL11A1, KCNC3, DRD1, EPHA2, ANXA11, PTPRS, EEFSEC, WDR83OS, TMEM266, CRTAC1, NCOA4, SPG7, EPHB6, CIZ1, FBN1, PIGP, DDN, WEE2, DENND11, SYNJ2, WRN, SUGP2, PCDH1, PPP1R1A,
ZNF148, ACAA1, GATA5, ABO, RAB6B, CD209, UNC79, BTBD7, TAF9, AK6, CPNE1, SPTB, TAF10, CPLX1, KCTD21, EIF4E1B, DNAJC21, C1QTNF5, DGAT1, TMTC4, ELL3, ABI1, TMCC3, BMP1, FAM9A,
USP46, EDN3, MYO18A, SCGB1C2, SRCIN1, PTDSS2, GPANK1, TYSND1, AURKAIP1, MARCKSL1, APEH, CIMIP3, HMGB2, PNMA6E, TMEM25, SHE, SEC22C, ZNF511, ARC, ZBED4, DNAAF9, ARID3B, TENT5C, FBXO31, ATP5F1D,
CBL, CLDND1, SNRPD3, GUCD1, CITED4, FANCE, MDM2, BRSK2, ARL8A, CDK2AP1, PTTG1IP, PAXX, CNIH2, DDAH2, KDM1B, TPMT, SELENOW, ZCCHC24, CDC34, SGCB, SLC6A4, COPG2, DAGLB, CEND1, NCOA6,
RELB, CPT1B, CASP6, KIAA1958, EEIG1, TMEM65, FZD9, PBX4, RAMP3, ATP9A, DHX9, RPL22, UCKL1, HDHD3, SCMH1, H1-10, EPB41L2, ATXN3, PXMP2, RBX1, GTPBP3, ANO8, YPEL1, POLG2, MTDH,
RASSF2, JMJD6, ZSCAN1, DNASE1L1, PTGES2, UBE2J2, TFDP2, SYNE3, PGGHG, B3GALNT2, SSBP2, FGF4, FOXI3, TSPAN7, OPRK1, KIF17, RRAGC, RAB1B, GPSM1, DENND2D, CORO2A, USP39, SPPL2A, TMEM238, PEBP4,
DYNC1LI2, HIP1, FGD1, HIVEP3, CHRFAM7A, TMEM134, VAMP1, ZNF197, NR2F6, SYNGR1, ALDH7A1, NT5C3A, CD47, TMEM130, SF3A2, SOBP, HES4, UNC119B, ZBTB7C, ADSS1, AP1S2, WTIP, ONECUT2, CTSF, SNAPC4,
EHMT2, RTL10, CAPZB, ADAMTS17, TCF25, RNF187, SYN3, TUG1, THNSL2, USP25, UBALD2, HOOK1, RHOG, TOX2, FSTL4, RDX, DNPH1, VKORC1L1, CYP2W1, ZNG1A, KBTBD11, MROH1, CHRAC1, FZD5, SLC29A2,
ANHX, HECTD3, GBA2, USP49, TRIM33, H2AC19, CFAP99, WEE1, KCNMA1, CRHR2, SCN3B, AK3, THRB, SYNGAP1, EMC3, ZNF592, CITED2, EPHA6, CNOT6L, MARVELD3, TRIO, THOC7, UROS, BCCIP, METAP1,
AUH, PPIC, AP3B2, ZNF629, NYAP1, LYPD2, NDUFAF6, ADGRA3, RAB32, DGCR2, ALS2CL, TNFRSF14, SOD2, ZC3HAV1L, DENND5B, ZFTA, DEAF1, FADD, SEC63, LRRC75B, MFHAS1, MSX1, PRSS51, C1QTNF12, RRP1B,
SBNO1, GRK4, ATP2B4, NKAIN2, PIK3CB, WASL, MRC2, ZNF25, SLC12A4, BEAN1, FAM217B, MACROH2A1, DCAF1, SLC45A4, TUBA1B, NDST2, DPF1, SYCE1, MIB1, GALNT18, DOCK9, ARID4B, GNPDA1, PGP, DENND4A,
RNF103-CHMP3, SIK3, HJURP, GALNS, DPYSL4, EEF1AKMT2, CDIP1, L3MBTL4, CALY, LYPLA1, CAPN5, GSE1, SSH1, PLA2R1, KLHL29, SESTD1, SCRT2, CERK, NTSR1, ZNF32, RIMS1, AKAP17A, ANKFY1, CACNA1B, IL11,
CYREN, LRIG3, PHLDB3, EZH1, U2AF1, ZBTB39, ENOX1, ACVR2A, LAMC1, LAPTM4A, RFLNA, CUX1, CSK, LOC390937, ZNF445, SNTG2, CYB5A, TMEM43, CNTN4, RIMS3, KIAA2013, SHROOM1, FOXO3, NTN4, PTPMT1,
CDK2AP2, ARHGAP1, FANCI, FRRS1L, EXPH5, ERICH1, ITPK1, DDX19B, AARS1, ACSL6, PPTC7, POU6F1, DYNC1H1, HOXC10, EDF1, EML3, PPP1R12C, IRAK1, PTGER4, UBE2H, SLTM, RRAD, ALDH18A1, TOM1L2, HECW2,
ARHGAP21, SKI, POLR3D, SYNRG, WNT10A, CFL2, TMC6, APPL2, ELAVL1, MORC4, PPDPF, TTC3, NAA10, TTLL9, FOXL2, RBMY1D, PABPC1L2B, PHLDA3, SMURF1, SLFN11, NFATC1, MLXIP, ZNF652, CDK6, CUL3,
CACNG4, ECPAS, GADD45G, NSMCE4A, QTMAN, SLC4A10, REEP1, MSANTD3-TMEFF1, RUNX1T1, ZZZ3, MKRN1, DBN1, ANK1, DCAF4, AP4M1, NRG4, HNRNPR, COL5A1, ADGRG2, CASTOR2, DLGAP1, FCHSD2, SEMA6B, GNPNAT1, HACD2,
ANKRD37, PUDP, BPNT2, ONECUT1, LHX9, GPR173, TGFB3, ARL6IP1, ACADL, TBC1D10B, MYL11, BNC1, TTC6, HRNR, SPIB, SERF2, ANKRD36C, S1PR5, OTUD4, DMTN, LMNA, TRIR, PPM1M, ARHGDIG, RAX,
SETD2, FAM110A, MYCBP2, DUSP8, MOGAT3, MTA2, CDC37, NOVA2, FOXJ1, PDCD6, CPOX, ZNF511-PRAP1, VAC14, PCBD1, DYNLT1, TPPP3, NACC2, COX4I2, LRATD2, TRIM6-TRIM34, GINS2, GCNA, TOR2A, HUS1, GAA,
ACOT7, NANS, NTSR2, HSPBP1, TRIM47, PPM1G, XPNPEP1, H2BC4, ZNF260, INKA1, HEXD, PPP1R14B, TLR5, TTLL1, MIEF2, EVA1B, PLIN4, VPS28, PLA2G6, ADGRE3, RAN, UBXN6, TMEM41B, TDRD10, LPIN2,
SSH3, CHKA, MFSD6L, FOXD3, SNED1, PLAGL1, TBC1D2B, SH2D7, MPC1L, ATG12, PTPN21, AGO4, PEAR1, NMNAT3, CCSAP, RPP25, PATJ, PRB2, TTC7B, CARM1, CUEDC1, GK, RELA, ABRAXAS2, PDLIM1,
ELMOD1, PBRM1, VAPB, ZNF275, PKNOX1, IFNAR2-IL10RB, ZNHIT2, NTAN1, PPA1, ZNF667, TMDD1, NAIF1, TRIM36, GTF2H5, SERAC1, KLHL25, RNF103, FBXO15, TIMM21, GJB6, IL13, TMEM158, SBK2, OCIAD2, KIF21A,
PRODH, NRTN, TMEM150A, PAQR7, LRR1, ARMC7, SH2D5, CACFD1, PITX1, TSHZ2, SPNS2, MED15, FRMD3, IFT81, EP300, TSPAN9, WNK2, ARHGEF7, XRCC3, PCSK4, LGALS1, ETV2, ZNF598, NPW, SH3BP2,
STIL, SERTAD3, BSDC1, CD164, AKR7L, GGH, DUSP5, DDX59, PITX3, KPNA2, UBE2O, AANAT, MRPS35, NSMAF, PDIA3, TMSB15B, ATAD2B, MAST4, FBXW7, RPL8, ASB1, SFXN4, CRAMP1, RSPH10B, TTLL11,
SVIP, PRPF8, SORD, ZNF524, BHLHA15, MMACHC, GJD3, SPRYD3, KCNH8, SRPK3, MORC2, CCDC8, A4GALT, ZNF124, MORN1, HSPB1, LYSMD2, TMOD2, ZNF622, ZNF653, NFKBIE, ITSN2, EIF6, TCL1B, DCBLD2,
PLPPR3, ZBTB7A, NES, SLC25A15, ARHGEF16, MYO6, BIN1, WDFY3, PLXNB1, CDC50B, CACNA1G, PLCB3, ERAP1, MPRIP, LATS2, RHOXF2, HELZ, HOMER3, ACVR1C, OSBP, PRG2, STK25, UNCX, NID1, MTHFD1,
FBXO41, PNMA3, SOAT2, SCAF1, MYRF, DSCAM, WDR43, DDX39A, ARFGEF1, IRF2BP1, SEMA4D, ACSF2, KLHL2, TRPC3, TEX54, MELTF, CCDC158, KDF1, LETM1, DLL3, ZNF316, SLC7A4, OVOL1, GPCPD1, RCC2,
SFTPA2, CNBP, BEND2, CES2, CIAO2B, TRIM65, IFT46, EML5, FUOM, CD63, MOB1A, CAMKV, STON2, TENT4A, MOCOS, CC2D1B, EPOR, DPYSL2, PNMA2, HIPK2, NUDT16, GPX1, HMGCS1, TACR1, BGN,
TMPPE, GLB1, AIDA, MEIS3, SEPTIN6, BCL10, RADIL, GNG12, RAVER1, R3HDM2, DEXI, ANKS3, DNAAF8, ENTPD4, SMARCA1, ALKBH2, CORO6, ZNF596, DRAP1, RNF145, PRRT4, ZC2HC1C, ADGRB1, FAM241B, RALGAPA2,
ZNF786, PPP1R3D, HLCS, DIPK1B, SORCS3, GLIS1, VPS26C, RASEF, SYNE1, GINS1, GADD45B, HCN1, TBL2, CEP95, PTPN1, FRAT1, HOXA4, SERBP1, ACD, ISM1, KIF27, ABHD3, SMG1, GAB3, LPAR3,
ZNF860, RAB40C, TBX18, GNPTG, TPTE2, TNNT1, RASSF3, EIF4B, HNRNPA2B1, PEX6, CBLN3, TIGD2, SBDS, ZDHHC14, OXT, HEMK1, MMAB, ECE1, WDR47, KCP, PRELID1, RAB24, TM9SF3, IGF2R, GPR3,
ASXL3, SLC45A3, FZD8, QKI, SREBF1, WASF1, CDC40, SEPTIN5, FKBP1A, ANKRD63, NUP188, ITPR2, BAZ1A, LGALS7B, TCF20, RMND5A, CELSR3, FNDC1, CIMAP1B, ZNF488, B4GAT1, CDX1, CEBPD, TLX3, HERC3,
SORT1, TMEM47, KCNG1, ABCA1, ZFP92, APBB1, SLC22A16, CMPK2, KCNH4, TIMM13, NALCN, PRKAG2, DUS1L, ELOVL5, ADAMTSL4, PLA2G2C, TSPAN5, PSMG3, SOCS3, SLC30A1, NAPRT, EIF5A2, TANC2, OAT, RALGPS1,
ITGA11, MBOAT7, ARF5, CORO2B, DLG5, MAP3K12, TRIM27, USP37, CNOT9, TUB, KRT19, CELF6, SLC52A2, GFI1, TMEM54, DNAAF3, CACNB4, FBRS, RGMA, KIAA1191, SLC17A9, CATSPERZ, COX7A1, CTTNBP2, SHISA5,
TNFRSF11A, HSPE1, GNG13, KALRN, IFRD2, TXNRD2, ATXN7L3, CD58, UCN, NACAD, COMMD5, SLC35E1, PNMA6A, GPR37, PRDM8, GMFG, LYN, CHCHD4, MAPT, KIF26B, CACNA2D2, ATXN10, MSLN, CAVIN1, ENKD1,
ARFGEF2, SMYD4, ICA1L, USP6NL, PIGW, GFOD2, SH2D6, GAMT, DUSP15, LRP2, LARP6, CBX6, TMEM203, NDOR1, GPNMB, SORCS2, KIAA1549, SLC12A6, NKX3-2, PIM3, STK4, PTGIS, ZYX, NUP153, ANKRD29,
P3H1, PELI1, FOXL2NB, POTEG, DUSP16, LHX3, PCID2, CACNG1, NINJ1, SH3KBP1, GDF11, PLA2G7, KCNS2, UPP2, FBXL15, MCM7, TACSTD2, TMEM240, NAA80, SMARCD2, RIMS2, SH3GL1, RPS23, TMEM131, KRTAP10-11,
SRXN1, SENP3, ANXA8L1, ARHGAP4, MAD2L2, OSER1, SLC7A14, FOXO1, MMP1, TMBIM1, HOOK3, GEMIN7, LRRC38, ARHGAP20, ECHDC2, TRIM52, USP33, ALPG, RRAGD, SMG6, DENND5A, CHRM1, RHOD, SQSTM1, PMPCA,
ENTR1, RYR2, MGAT4B, NEURL4, FAM219A, HOXB9, RFTN1, ABCA5, LBX1, RFPL3, SLC43A1, DOCK7, RBM15, AMDHD1, VWCE, CARNMT1, TNKS, PNMA6F, PDS5A, SAT2, ATXN2L, TPSG1, NAA38, FAM43B, SPESP1-NOX5,
CT45A7, CEP170B, KCND3, FBLIM1, CD5, ADAP1, PIDD1, ZNF385A, TRAP1, TMBIM6, TMEM178B, LGR4, BLTP3B, JMJD1C, ABHD14A, CCDC9B, DUSP13B, RGPD6, USP34, KCNQ1, ZFYVE1, AGAP5, FBXO21, WNT10B, GRIK3,
GAPDH, OPN1MW3, HNRNPF, XPO1, TNFRSF4, EIF4EBP1, PTPN7, PDE7A, RAP1GAP2, MAN2B2, BORCS8, PDCD5, MYORG, FAM220A, SMIM10L3, RPP40, SACK1F, ASMT, SMARCA4, RHOBTB1, RTF2, INPP5E, SLC2A3, BRD9, TRIP13,
MINDY2, YIF1A, TOR1B, CENPT, FGFR3, GRIN3B, RFNG, PYGB, PSME2, MESD, TBC1D10A, GMIP, HSD17B4, GAS7, MED19, IRF6, KIF3A, MAK16, ZNF333, DOCK8, SLC35F2, RAB39A, LEP, PGM3, ARMH3,
NUB1, NCAM2, UNC119, ZNF394, SFR1, KIDINS220, DENND6A, PAQR4, EZR, DLL4, MEF2B, BORCS8-MEF2B, SIGIRR, EEIG2, MRTFA, TBC1D20, CELF5, MMP24OS, ASPHD1, RNF44, SMPD3, ANKRD16, EPHA8, WDR27, EEF1D,
TUBB, ADAMTS10, APOO, DPPA5, SLC45A1, TMEM205, PPAN-P2RY11, TMEM116, LAP3, CRY1, MCF2L2, POC1A, RIC8A, BET1L, PKM, EHBP1L1, KDM6A, MFN2, FOXK1, UBE4B, SFRP1, MSRA, PLEKHA2, NKD1, PIGU,
DHPS, LAMP3, TIPE1, RFK, ABITRAM, UNC5B, USPL1, MORC1, ANPEP, TTC12, E4F1, RELL1, FAM78B, TCTA, N4BP2, FASTKD4, NUDT7, DHDDS, RFX6, TAF4, GPR176, WSB1, DOCK11, GNPTAB, MIER2

Link: https://ncbi.nlm.nih.gov/gene/51274
